Organism: Homo sapiens
Source: Harmonizome dataset DisGeNET Gene-Disease Associations
Set type: disease
Association: gene-disease associations curated from genetic association studies
Measurement: genetic association by data aggregation from genome-wide association and other genetic association studies

Genes (23):
- AFP (alpha fetoprotein)
- BCS1L (BCS1 ubiquinol-cytochrome c reductase complex chaperone)
- CALR (calreticulin)
- CD55 (CD55 molecule (Cromer blood group))
- CYP2C9 (cytochrome P450 family 2 subfamily C member 9)
- DBI (diazepam binding inhibitor, acyl-CoA binding protein)
- EPO (erythropoietin)
- F2 (coagulation factor II, thrombin)
- F5 (coagulation factor V)
- GFI1B (growth factor independent 1B transcriptional repressor)
- JAK2 (Janus kinase 2)
- LCN2 (lipocalin 2)
- MMP7 (matrix metallopeptidase 7)
- MTHFR (methylenetetrahydrofolate reductase)
- PIGM (phosphatidylinositol glycan anchor biosynthesis class M)
- PROC (protein C, inactivator of coagulation factors Va and VIIIa)
- SERPINC1 (serpin family C member 1)
- SERPINE1 (serpin family E member 1)
- STMN2 (stathmin 2)
- TET2 (tet methylcytosine dioxygenase 2)
- THBS1 (thrombospondin 1)
- VKORC1 (vitamin K epoxide reductase complex subunit 1)
- ZNF469 (zinc finger protein 469)

Set: Hepatic Vein Thrombosis
Link: https://www.disgenet.org/browser/0/1/0/C0019154
